GPI-anchor transamidase complex
Aspergillus nidulans FGSC A4, Gene Ontology annotations

An enzyme complex which in humans and yeast consists of at least five proteins; for example, the complex contains GAA1, GPI8, PIG-S, PIG-U, and PIG-T in human, and Gaa1p, Gab1p, Gpi8p, Gpi16p, and Gpi17p in yeast. Catalyzes the posttranslational attachment of the carboxy-terminus of a precursor protein to a GPI-anchor.

Identifier: GO:0042765
Synonyms: GPIT complex
Parent terms: is a caspase complex; is a membrane protein complex; is a endoplasmic reticulum protein-containing complex; is a transferase complex; part of endoplasmic reticulum membrane
Aspect: cellular component
Evidence codes: IBA biological aspect of ancestor; IEA electronic annotation

Genes annotated directly: part of, IBA; IEA (5):
- ANIA_00871 (GPI-anchor transamidase)
- ANIA_03826 (GPI-anchor transamidase subunit GAB1)
- ANIA_10439 (GPI-anchor transamidase subunit GAA1)
- gpi16 (GPI-anchor transamidase subunit GPI16)
- PIG-S (GPI-anchor transamidase GPI17)
